Organism: Homo sapiens
Source: Enrichr library Reactome 2022
Set type: genes taking part in a curated pathway
Resource: https://reactome.org/download-data

Genes (87):
ITPR3, VAV3, MYH2, SRC, NCKAP1L, PTK2, POTEF, NCKAP1, ABI1, DOCK1, WASL, HSP90AA1, VAV1, CRK, ACTR3, CYFIP2, PIK3CB, PRKCE, MAPK1, VAV2, FYN, PLPP5, ABI2, NF2, RNASE1,
PLPP4, PRKCD, PLD3, NCKIPSD, MYH9, LYN, TARP, PIK3CA, IGLL5, BTK, ARPC1A, ARPC4-TTLL3, PKN1, PRKCSH, HSP90AB1, BRK1, HCK, ARPC3, ITPR1, CD247, WASF2, PLD4, LOC124905743, WASF1, MAPK3,
WASF3, FGR, NCK1, BAIAP2, PIK3R1, VPS72, PLCG2, MYO1E, ABL1, WIPF2, WAS, YES1, MYO5A, PLA2G6, ARPC5, PLD2, ACTG1, GRB2, ACTR2, FCGR2A, SYK, ARPC2, MYO10, CYFIP1, PLCG1,
CDC42, MYO9B, FCGR1A, ELMO1, WIPF1, AHCYL1, WIPF3, ARPC1B, LIMK1, ELMO2, PIK3R2, ITPR2

Set: Fcgamma Receptor (FCGR) Dependent Phagocytosis R-HSA-2029480
